Organism: Rattus norvegicus
Source: Gene Ontology annotations
Aspect: biological process
Evidence codes: IEA electronic annotation; ISO sequence orthology

Genes annotated directly (4):
- Jam3 (junctional adhesion molecule 3): involved in, ISO
- Nod2 (nucleotide-binding oligomerization domain containing 2): acts upstream of or within, ISO
- Bst1 (bone marrow stromal cell antigen 1): involved in, IEA; ISO
- Mpp1 (MAGUK p55 scaffold protein 1): involved in, ISO

Further genes annotated to more specific terms (34):
C1qbp, C3ar1, C5ar1, C5ar2, Camk1d, Ccl19, Ccl21, Ccr7, Cd74, Cxcr2, Dapk2, Dnm1l, Dpp4, Dysf, Edn1, Ednra, Il1b, Il23a, Lbp, Mcu, Mdk, Mospd2, Myo1f, Nckap1l, Perp,
Rac1, Rac2, Ripor2, Sell, Slit2, Thbs4, Tirap, Tnfaip6, Xcl1

GO term: regulation of neutrophil chemotaxis
Any process that modulates the frequency, rate, or extent of neutrophil chemotaxis. Neutrophil chemotaxis is the directed movement of a neutrophil cell, the most numerous polymorphonuclear leukocyte found in the blood, in response to an external stimulus, usually an infection or wounding.
Identifier: GO:0090022
Parent terms: is a regulation of granulocyte chemotaxis; is a regulation of neutrophil migration
Regulates: regulates neutrophil chemotaxis
Child terms with annotated genes: positive regulation of neutrophil chemotaxis (30); negative regulation of neutrophil chemotaxis (4)
